Set: lymphocyte activation involved in immune response
Species: Homo sapiens
Database: Harmonizome dataset GO Biological Process Annotations 2025
Description: A change in morphology and behavior of a lymphocyte resulting from exposure to a specific antigen, mitogen, cytokine, chemokine, cellular ligand, or soluble factor, leading to the initiation or perpetuation of an immune response. (Gene Ontology, GO_0002285)
Link: http://amigo.geneontology.org/amigo/term/GO:0002285
Set type: biological process
Association: gene-biological process associations from curated gene annotations
Measurement: association by literature curation

Genes (24):
CD1C, CD244, CD74, EIF2AK4, F2RL1, GPR183, IFNA1, IFNA10, IFNA14, IFNA16, IFNA17, IFNA2, IFNA21, IFNA4, IFNA5, IFNA6, IFNA7, IFNA8, IFNB1, IFNE, IFNK, IFNW1, MDK, TOX4
